Organism: Homo sapiens
Source: Enrichr library Virus-Host PPI P-HIPSTer 2020
Set type: human proteins that interact, or are predicted to interact, with a virus or viral protein
Resource: http://phipster.org/

Genes (57):
- ARHGEF11 (Rho guanine nucleotide exchange factor 11)
- ARHGEF4 (Rho guanine nucleotide exchange factor 4)
- ARRB2 (arrestin beta 2)
- ATP1B1 (ATPase Na+/K+ transporting subunit beta 1)
- ATXN3 (ataxin 3)
- B2M (beta-2-microglobulin)
- BAG3 (BAG cochaperone 3)
- BRCA1 (BRCA1 DNA repair associated)
- CD8A (CD8 subunit alpha)
- CTNNB1 (catenin beta 1)
- DAAM1 (dishevelled associated activator of morphogenesis 1)
- DIAPH1 (diaphanous related formin 1)
- EGFR (epidermal growth factor receptor)
- ELAVL1 (ELAV like RNA binding protein 1)
- ENAH (ENAH actin regulator)
- EPN1 (epsin 1)
- EPS15 (epidermal growth factor receptor pathway substrate 15)
- ESR1 (estrogen receptor 1)
- EVL (Enah/Vasp-like)
- EZR (ezrin)
- FASLG (Fas ligand)
- FBXO11 (F-box protein 11)
- FMNL1 (formin like 1)
- FN1 (fibronectin 1)
- GRB2 (growth factor receptor bound protein 2)
- HGS (hepatocyte growth factor-regulated tyrosine kinase substrate)
- ITGA4 (integrin subunit alpha 4)
- KIR3DS1 (killer cell immunoglobulin like receptor, three Ig domains and short cytoplasmic tail 1)
- LILRB1 (leukocyte immunoglobulin like receptor B1)
- LILRB2 (leukocyte immunoglobulin like receptor B2)
- MAP3K1 (mitogen-activated protein kinase kinase kinase 1)
- MEX3C (mex-3 RNA binding family member C)
- MYH9 (myosin heavy chain 9)
- NPM1 (nucleophosmin 1)
- PDE4D (phosphodiesterase 4D)
- PFAS (phosphoribosylformylglycinamidine synthase)
- PSMD4 (proteasome 26S subunit ubiquitin receptor, non-ATPase 4)
- SFN (stratifin)
- SMAD3 (SMAD family member 3)
- SRC (SRC proto-oncogene, non-receptor tyrosine kinase)
- SRPK2 (SRSF protein kinase 2)
- STAT1 (signal transducer and activator of transcription 1)
- STAT3 (signal transducer and activator of transcription 3)
- TP53 (tumor protein p53)
- TTN (titin)
- UBC (ubiquitin C)
- UIMC1 (ubiquitin interaction motif containing 1)
- VARS1 (valyl-tRNA synthetase 1)
- VCAM1 (vascular cell adhesion molecule 1)
- WASF1 (WASP family member 1)
- YLPM1 (YLP motif containing 1)
- YWHAB (tyrosine 3-monooxygenase/tryptophan 5-monooxygenase activation protein beta)
- YWHAE (tyrosine 3-monooxygenase/tryptophan 5-monooxygenase activation protein epsilon)
- YWHAG (tyrosine 3-monooxygenase/tryptophan 5-monooxygenase activation protein gamma)
- YWHAH (tyrosine 3-monooxygenase/tryptophan 5-monooxygenase activation protein eta)
- YWHAQ (tyrosine 3-monooxygenase/tryptophan 5-monooxygenase activation protein theta)
- YWHAZ (tyrosine 3-monooxygenase/tryptophan 5-monooxygenase activation protein zeta)

Gene list: Yaba monkey tumor virus CD47-like protein
